GO term: ureide catabolic process
Species: Pseudomonas aeruginosa PAO1
Database: Gene Ontology annotations
Description: The chemical reactions and pathways resulting in the breakdown of ureide, which is the organic form of nitrogen in nitrogen fixing and transporting plants with the release of ammonium.
Identifier: GO:0010136
Synonyms: ureide breakdown; ureide catabolism; ureide degradation
Parent terms: is a catabolic process
Aspect: biological process
Evidence codes: IBA biological aspect of ancestor

Genes annotated directly (1):
- PA1140 (hypothetical protein): involved in, IBA
